# ribosomal large subunit export from nucleus

Organism: Sus scrofa
Source: Gene Ontology annotations
Aspect: biological process
Evidence codes: IBA biological aspect of ancestor; IEA electronic annotation

The directed movement of a ribosomal large subunit from the nucleus into the cytoplasm.

Genes annotated directly (6):
- RAN (RAN, member RAS oncogene family): involved in, IEA
- SDAD1 (SDA1 domain containing 1): involved in, IEA; IBA
- NPM1 (nucleophosmin 1): involved in, IBA
- NUP160 (nucleoporin 160): involved in, IBA
- XPO1 (exportin 1): involved in, IBA; IEA
- NUP88 (nucleoporin 88): involved in, IEA; IBA

Identifier: GO:0000055
Synonyms: ribosomal large subunit export from cell nucleus; ribosomal large subunit export out of nucleus; ribosomal large subunit transport from nucleus to cytoplasm; ribosomal large subunit-nucleus export
Parent terms: is a ribosomal subunit export from nucleus
